Organism: Drosophila melanogaster
Source: Gene Ontology annotations
Aspect: biological process
Evidence codes: IMP mutant phenotype

Genes annotated directly (2):
- grk (gurken): involved in, IMP PMID:11782411
- S (Star): involved in, IMP PMID:11782411

GO term: determination of dorsal identity
Determination of the identity of part of an organism or organ where those parts are of the type that occur in the dorsal region. Identity is considered to be the aggregate of characteristics by which a structure is recognized.
Identifier: GO:0048263
Parent terms: is a dorsal/ventral pattern formation; part of determination of dorsal/ventral asymmetry
